# Ceroid lipofuscinosis neuronal 10

Organism: Homo sapiens
Source: Enrichr library Rare Diseases GeneRIF ARCHS4 Predictions
Set type: genes associated with a disease
Resource: https://www.ncbi.nlm.nih.gov/gene/about-generif

Genes (200):
ABCD1, ABR, ACP2, ACP5, ADA2, ADAP2, ADCY7, ADGRE2, AIF1, AMPD3, AOAH, AP5B1, APOBR, ARAP1, ARHGAP27, ARHGEF11, ARRB2, ASAH1, ATP6AP1, ATP6V1B2, C1QA, C1QC, C3AR1, C5AR1, CAPG,
CCR1, CCR5, CD14, CD163, CD180, CD300LB, CD4, CD68, CD84, CD86, CEBPB, CFLAR, CLCN7, CMKLR1, CORO7, CREG1, CSF1R, CTSA, CTSB, CTSD, CTSH, CTSS, CTSZ, CXCL16, CYBA,
CYBB, CYP27A1, CYTH4, DOCK2, EFHD2, EMILIN2, FCER1G, FCGR2B, FCGR2C, FCGRT, FERMT3, FGR, FMNL1, FOLR2, FPR3, FTL, FUCA1, GAA, GAK, GAS7, GM2A, GNAI2, GNS, GPR84, GRINA,
HCK, HEXB, HK3, HLA-DRB1, HMOX1, IFI30, IFNGR2, IGSF6, IL10RA, IL10RB, IL17RA, IL6R, IRF5, ITGAM, ITGAX, ITM2B, KCNAB2, KCNK13, KCNQ1, KIAA0513, KIAA0930, KYNU, LAMP1, LAPTM5, LGALS9,
LGMN, LHFPL2, LILRA6, LILRB1, LILRB2, LILRB3, LILRB4, LILRB5, LRRC25, LYN, MAFB, MAN2B1, MAN2B2, MGAT1, MMP9, MPEG1, MS4A7, MYO1F, MYO9B, NAGK, NCF2, NCF4, NCKAP1L, NINJ1, NLRC4,
NPC2, NPL, NR1H3, OGFRL1, OSCAR, PIK3AP1, PIK3R5, PILRA, PKD2L1, PLA2G7, PLAUR, PLBD1, PLCB2, PLD3, PLEKHM2, PLEKHO2, PPM1M, PRKCD, PSAP, PTAFR, PTPRE, PTPRJ, RAB7B, RASSF4, RILPL2,
RIN3, RNASE1, RNF130, RPS6KA1, SAMHD1, SCPEP1, SEMA6B, SIGLEC1, SIGLEC9, SIRPA, SLAMF8, SLC11A1, SLC15A3, SLC26A11, SLC36A1, SLC37A2, SLC43A2, SLC49A3, SLC7A7, SLC8B1, SLCO2B1, SPI1, SQOR, STAB1, STX11,
STXBP2, SYK, TBXAS1, TCIRG1, TEP1, THEMIS2, TLR2, TLR4, TLR8, TMEM127, TNFRSF14, TNFRSF1B, TNFSF13, TOLLIP, TOM1, TPCN1, TREM2, TRPM2, TYMP, TYROBP, UNC93B1, VAV1, VSIG4, WBP2, ZFYVE26
